Organism: Homo sapiens
Source: miEAA, miRPathDB GO Biological process mature

microRNAs (31):
- hsa-miR-206
- hsa-miR-146a-5p
- hsa-miR-153-3p
- hsa-miR-101-3p
- hsa-miR-138-5p
- hsa-miR-29a-3p
- hsa-miR-143-3p
- hsa-miR-133b
- hsa-miR-182-5p
- hsa-miR-21-5p
- hsa-miR-494-3p
- hsa-miR-9-5p
- hsa-miR-582-5p
- hsa-miR-29b-3p
- hsa-miR-29c-3p
- hsa-miR-9-3p
- hsa-miR-199a-5p
- hsa-miR-451a
- hsa-miR-200c-3p
- hsa-miR-155-5p
- hsa-miR-223-3p
- hsa-miR-34c-5p
- hsa-miR-1471
- hsa-miR-196b-5p
- hsa-miR-668-3p
- hsa-miR-34a-5p
- hsa-miR-200c-5p
- hsa-miR-376c-3p
- hsa-miR-221-3p
- hsa-miR-126-3p
- hsa-miR-4804-3p

microRNA set: response to metal ion
